Organism: Mus musculus
Source: TFLink, small-scale evidence

Targets (1):
- Pla2g7 (phospholipase A2, group VII (platelet-activating factor acetylhydrolase, plasma)): inferred by curator [TRRUST]; PMID 22247257, 29087512

Transcription factor: Nfe2l3 (nuclear factor, erythroid derived 2, like 3)
